# galactokinase activity

Organism: Sus scrofa
Source: Gene Ontology annotations
Aspect: molecular function
Evidence codes: IBA biological aspect of ancestor; IEA electronic annotation

Catalysis of the reaction: D-galactose + ATP = alpha-D-galactose 1-phosphate + ADP + 2 H+.

Genes annotated directly (2):
- GALK1 (galactokinase 1): enables, IEA; IBA
- GALK2 (galactokinase 2): enables, IEA; IBA

Identifier: GO:0004335
Parent terms: is a phosphotransferase activity, alcohol group as acceptor; is a carbohydrate kinase activity
